GO0032266 phosphatidylinositol 3 phosphate binding
Mus musculus, miEAA, miRWalk GO mature

microRNAs (13):
- mmu-miR-149-5p
- mmu-miR-324-3p
- mmu-miR-425-5p
- mmu-miR-223-3p
- mmu-miR-340-5p
- mmu-miR-9-5p
- mmu-miR-758-3p
- mmu-miR-541-5p
- mmu-miR-301b-3p
- mmu-miR-7b-5p
- mmu-miR-26a-5p
- mmu-miR-136-5p
- mmu-miR-15a-5p
